# Dislocation

Organism: Homo sapiens
Source: Enrichr library PheWeb 2019
Set type: genes mapped to variants associated with a trait
Resource: http://pheweb.sph.umich.edu/

Genes (25):
- SPMIP10 (sperm microtubule inner protein 10)
- SUDS3 (SIN3A corepressor complex component SDS3)
- SCIN (scinderin)
- SCOC (short coiled-coil protein)
- DPYS (dihydropyrimidinase)
- DCSTAMP (dendrocyte expressed seven transmembrane protein)
- ZSCAN2 (zinc finger and SCAN domain containing 2)
- SREK1 (splicing regulatory glutamic acid and lysine rich protein 1)
- EFCAB14 (EF-hand calcium binding domain 14)
- AP003062.1
- PROX1 (prospero homeobox 1)
- CCDC85A (coiled-coil domain containing 85A)
- PLXDC2 (plexin domain containing 2)
- CDH9 (cadherin 9)
- NAV2 (neuron navigator 2)
- STAM2 (signal transducing adaptor molecule 2)
- PHTF2 (putative homeodomain transcription factor 2)
- SYNPR (synaptoporin)
- AC016251.1
- C17orf67 (chromosome 17 open reading frame 67)
- MAFB (MAF bZIP transcription factor B)
- NHSL1 (NHS like 1)
- MBL2 (mannose binding lectin 2)
- DNAJB9 (DnaJ heat shock protein family (Hsp40) member B9)
- FUBP3 (far upstream element binding protein 3)
